Disease: acquired immunodeficiency syndrome
Species: Homo sapiens
Database: Alliance of Genome Resources disease annotations
Description: A Human immunodeficiency virus infectious disease that results in reduction in the numbers of CD4-bearing helper T cells below 200 per microliter of blood or 14% of all lymphocytes thereby rendering the subject highly vulnerable to life-threatening infections and cancers, has material basis in Human immunodeficiency virus 1 (Lentivirus humimdef1) or Human immunodeficiency virus 2 (Lentivirus humimdef2), which are transmitted by sexual contact, transmitted by transfer of blood, semen, vaginal fluid, pre-ejaculate, or breast milk, transmitted by congenital method, and transmitted by contaminated needles. Opportunistic infections are common in people with AIDS.
Identifier: DOID:635
Synonyms: acquired immune deficiency; Acquired Immune Deficiency Syndrome; Acquired Immuno Deficiency Syndrome; Acquired Immunodeficiency Syndromes; acquired immuno-deficiency syndromes; acquired immunologic deficiency syndrome
Parent terms: is a human immunodeficiency virus infectious disease; is a Slow Virus Diseases
Evidence codes: IAGP association of genotype and phenotype; IEP expression pattern; IGI genetic interaction

Associated genes (21):
- CCL4 (C-C motif chemokine ligand 4): implicated, IAGP PMID:16773571
- NCR3 (natural cytotoxicity triggering receptor 3): marker, IEP PMID:27382604
- KIR3DS1 (killer cell immunoglobulin like receptor, three Ig domains and short cytoplasmic tail 1): implicated, IGI PMID:12134147
- CD8A (CD8 subunit alpha): marker, IEP PMID:16873198
- CD68 (CD68 molecule): marker, IEP PMID:16873198
- ABCB1 (ATP binding cassette subfamily B member 1): implicated, IAGP PMID:24517233; IAGP PMID:23372834
- KLRK1 (killer cell lectin like receptor K1): marker, IEP PMID:23018378
- TNF (tumor necrosis factor): marker, IEP PMID:8548330
- TNFRSF1B (TNF receptor superfamily member 1B): marker, IEP PMID:8548330
- HLA-A (major histocompatibility complex, class I, A): implicated, IAGP PMID:19030725
- KIR2DL1 (killer cell immunoglobulin like receptor, two Ig domains and long cytoplasmic tail 1): implicated, IAGP PMID:29461980
- NCR1 (natural cytotoxicity triggering receptor 1): marker, IEP PMID:27382604
- BST2 (bone marrow stromal cell antigen 2): implicated, IAGP PMID:26885809
- IDO1 (indoleamine 2,3-dioxygenase 1): marker, IEP PMID:32369456
- IFNL4 (interferon lambda 4 (gene/pseudogene)): implicated, IAGP PMID:25658540
- ERCC2 (ERCC excision repair 2, TFIIH core complex helicase subunit): implicated, IAGP PMID:20127180
- ARHGAP44 (Rho GTPase activating protein 44): implicated, IAGP PMID:21107268; IAGP PMID:28069446
- CD209 (CD209 molecule): implicated, IAGP PMID:17530998
- TNFRSF1A (TNF receptor superfamily member 1A): marker, IEP PMID:8548330
- CD4 (CD4 molecule): marker, IEP PMID:16873198
- IGF2 (insulin like growth factor 2): marker, IEP PMID:11232005
